PMC6245571 F2
Homo sapiens, Enrichr library PFOCR Pathways 2023

Study: PMC6245571
Set type: genes read from a pathway figure of a published paper
Resource: https://pfocr.wikipathways.org/

Genes (10):
- ARG1 (arginase 1)
- ARG2 (arginase 2)
- ASS1 (argininosuccinate synthase 1)
- GCH1 (GTP cyclohydrolase 1)
- OAT (ornithine aminotransferase)
- OTC (ornithine transcarbamylase)
- PTS (6-pyruvoyltetrahydropterin synthase)
- SLC3A2 (solute carrier family 3 member 2)
- SLC7A1 (solute carrier family 7 member 1)
- SPR (sepiapterin reductase)
